Organism: Homo sapiens
Source: Orphanet rare diseases and associated genes

Associated genes (3):
- FOXE1 (forkhead box E1): disease-causing germline mutation(s), PMID:25381600
- HABP2 (hyaluronan binding protein 2): disease-causing germline mutation(s), PMID:26222560
- MINPP1 (multiple inositol-polyphosphate phosphatase 1): candidate gene tested, (not yet assessed) PMID:11297621

Disease: Familial papillary or follicular thyroid carcinoma
Familial papillary or follicular thyroid carcinoma is a rare, hereditary nonmedullary thyroid carcinoma characterized by the presence of differentiated thyroid cancer of follicular cell origin in two or more first-degree relatives, in the absence of other familial tumor syndromes or radiation exposure. Frequent capsular invasion is observed. Biopsy reveals multicentric tumors with multiple adenomatous nodules with or without oxyphilia and follicular or papillary carcinoma histology.
Identifier: ORPHA:319487
Parent terms: is a Familial nonmedullary thyroid carcinoma; is a Inherited cancer-predisposing syndrome
